# ABC-type oligopeptide transporter activity

Organism: Drosophila melanogaster
Source: Gene Ontology annotations
Aspect: molecular function
Evidence codes: ISS sequence or structural similarity

Catalysis of the reaction: ATP + H2O + oligopeptide(out) = ADP + phosphate + oligopeptide(in).

Genes annotated directly (1):
- CG3156 (uncharacterized protein): enables, ISS

Identifier: GO:0015421
Synonyms: ABC-type oligopeptide transporter; ATP-dependent oligopeptide transmembrane transporter activity
Parent terms: is a oligopeptide transmembrane transporter activity; is a ABC-type transporter activity
